abnormal size (part 2 of 2)
Drosophila melanogaster, FlyBase phenotype annotations (phenotypic class, or the anatomical structure affected)

A phenotype that is any abnormality in the size of the whole body or some body part compared to wild-type.

Identifier: FBcv:0000357
Synonyms: size defective
Parent terms: is a phenotype
Child terms with annotated genes: abnormal body size (283); neoplasia (43); increased size (106); decreased size (378)
Aspect: phenotypic class
Further genes annotated only to more specific terms: 416

Genes whose perturbation gives this phenotype, continued:
- bru1: bru1<M2> PMID:34996845; bru1<M1> (adult stage) PMID:30818081
- bi: bi<ΔP2-P3w> (recessive) PMID:18171611; bi<1> (recessive) PMID:18171611
- mthl5: mthl5<MB03076> (adult stage, recessive) PMID:33653875
- Git: Git<ex21C> (adult stage) PMID:25792865
- Lmx1a (LIM homeobox transcription factor 1 alpha): Lmx1a<Δ1> (female, recessive) PMID:29615466; Lmx1a<Δ1> (pupal stage) PMID:29615466
- Alg3: Alg3<tid2> (larval stage, somatic clone) PMID:29870719
- mys: mys<11> (adult stage, somatic clone) PMID:23410794; mys<M2> (adult stage, somatic clone) PMID:23410794
- sand: sand<e00867> (adult stage) PMID:30153110
- PolE1 (DNA polymerase epsilon subunit 1): PolE1<pl10R> (recessive, third instar larval stage) PMID:21898761
- mrt: mrt<A-3> (larval stage) PMID:30208321
- COX4: COX4<KK107510> (larval stage) PMID:25126791
- Poxn: Poxn<70> (adult stage) PMID:31112532
- Tl: Tl<10b> (third instar larval stage) PMID:15489525
- Mad: Mad<B1> (larval stage) PMID:8681796
- pcm: pcm<14> (third instar larval stage) PMID:25836675; pcm<14> (third instar larval stage) PMID:27630034; pcm<5> (adult stage) PMID:27630034
- cmet: cmet<A3G1> (adult stage, heat sensitive) PMID:21926302; cmet<A3G1> (adult stage, conditional) PMID:21926302; cmet<A1C5> (adult stage, conditional) PMID:21926302; 3 more
- Ilp8: Ilp8<MI00727> PMID:22556250
- Dna2: Dna2<lS> (larval stage) PMID:2498166
- pit: pit<10> (larval stage) PMID:9716523
- mir-285: mir-285<KO.w-> (larval stage) PMID:28265104
- SMC2: SMC2<jsl2> (third instar larval stage) PMID:16272408
- yki (yorkie): yki<B5> (somatic clone) PMID:19584286; yki<AcidA> (adult stage) PMID:30032991; yki<B5> (larval stage, somatic clone) PMID:30032991; 1 more
- grim: grim<GMR.PC> (adult stage) PMID:29050293; grim<GMR.PC> (adult stage) PMID:16443211
- Nup154: Nup154<2> (third instar larval stage) PMID:10511559; Nup154<01501> (third instar larval stage) PMID:10511559; Nup154<k08204> (third instar larval stage) PMID:10511559
- Dscam2: Dscam2<10A> (adult stage, recessive) PMID:25175881; Dscam2<10B> (adult stage, recessive) PMID:25175881; Dscam2<10B> (adult stage, recessive, somatic clone) PMID:25175881; 1 more
- kug: kug<N103-2> (dominant, oogenesis) PMID:30827914
- Axn: Axn<L67P.KI> (larval stage, somatic clone, heat sensitive) PMID:26974125; Axn<V72R.I169R.L170R.KI> (larval stage, somatic clone, heat sensitive) PMID:26974125
- Efa6: Efa6<GX6w-> (embryonic stage) PMID:31718774; Efa6<KO1> (embryonic stage) PMID:31718774; Efa6<GX6w+> (embryonic stage) PMID:31718774
- Pp2B-14D: Pp2B-14D<act.tin.C.Tag:FLAG> (adult stage) PMID:25081566; Pp2B-14D<act.tin.C.EYFP> (adult stage) PMID:25081566
- CG9899: Ctr9L<LF> (spermatogenesis) PMID:40763999
- tj: tj<PL3> (adult stage) PMID:28542174
- Vha55 (Vacuolar H[+]-ATPase 55kD subunit): Vha55<j2E9> (larval stage) PMID:20460366
- Dronc: Dronc<11> (larval stage) PMID:15922568; Dronc<51> (larval stage) PMID:15922568; Dronc<30> (larval stage) PMID:15922568
- sav: sav<shrp-1> (adult stage, somatic clone) PMID:12421711
- UQCR-14: UQCR-14<KK115522> (larval stage) PMID:25126791; UQCR-14<RNAi.UAS> (larval stage) PMID:25126791
- atl: atl<2> (dominant, larval stage) PMID:27605706
- Acbp6: Acbp6<Δ1> (adult stage, conditional) PMID:37989752
- l(3)SG50: l(3)SG50<1> (larval stage) PMID:2498166
- l(2)k04102: l(2)k04102<k04102> (larval stage, somatic clone) PMID:9491068
- Delta: Delta<RevF10> (dominant) PMID:20110329
- Rpn10: Rpn10<Pw+> (larval stage) PMID:12584246
- w: w<1118> (adult stage) PMID:29354028
- Sdc: Sdc<BG02774> (adult stage, female limited) PMID:20585652
- emc: emc<1> (somatic clone) PMID:8562423
- mahj: mahj<1> (larval stage) PMID:31170139
- RpS3A: RpS3A<57g> (adult stage) PMID:21890737
- rumi: rumi<79> (pupal stage) PMID:31897643
- Orc3: Orc3<lE344> (third instar larval stage) PMID:10402192; Orc3<vr6.6> (third instar larval stage) PMID:10402192
- DCTN1-p150: DCTN1-p150<Gl-1> (adult stage) PMID:9108366
- Med (Medea): Med<1> (larval stage) PMID:2498166; Med<5> (larval stage) PMID:2498166
- Vps60 (Vacuolar protein sorting 60): Vps60<9.2> (third instar larval stage, temperature conditional) PMID:31412999; Vps60<9.2> (third instar larval stage) PMID:31412999
- gig: gig<109> (cell non-autonomous, somatic clone) PMID:15110045; gig<109> (cell autonomous, somatic clone) PMID:15110045
- hppy (happyhour): hppy<SH1261> (adult stage) PMID:20457147; hppy<EP-704> (recessive, nutrition conditional) PMID:21267071
- COX5A: COX5A<KK115466> (larval stage) PMID:25126791
- Dark: Dark<82> (third instar larval stage) PMID:25836675
- Sod1 (Superoxide dismutase 1): Sod1<G85R> (larval stage) PMID:36868541
- prc (pericardin): prc<3-21> (third instar larval stage) PMID:29685999
- Lime: Lime<MI02952> (larval stage) PMID:31085193
- COX7C (Cytochrome c oxidase subunit 7C): COX7C<KK112622> (larval stage) PMID:25126791
- N: N<ECN.UAS.cGa> (larval stage, somatic clone) PMID:20460366; N<intra.GS.UAS> (larval stage, somatic clone) PMID:20460366; N<X81K1> (adult stage, somatic clone) PMID:9043085; 5 more
- Irk2: Irk2<G8696> (adult stage) PMID:22949619
- Asciz: Asciz<EP3709> (third instar larval stage) PMID:27861562
- L: L<fee> PMID:19733656
- dpa: dpa<1> (third instar larval stage) PMID:7489728
- TSG101: TSG101<2> (somatic clone, third instar larval stage) PMID:16256744
- dsl: dsl<m137> (larval stage) PMID:6813163; dsl<3> (larval stage) PMID:2498166; dsl<1> (larval stage) PMID:2498166; 3 more
- Sox15: Sox15<KG09145> (recessive, third instar larval stage) PMID:19176582
- Mitofilin (mitofilin): Mitofilin<LL02849> (third instar larval stage) PMID:28904209
- TfAP-2: TfAP-2<unspecified> (adult stage) PMID:11262225
- babo: babo<32> (larval stage) PMID:9887103; babo<4> (larval stage) PMID:23293296
- Hsc70-4: Hsc70-4<HS1-25> PMID:12427870
- rdx: rdx<88Aa-1> (larval stage) PMID:2498166
- pygo: pygo<S123> (larval stage, somatic clone) PMID:26312500
- Tsc1: Tsc1<Q87X> (somatic clone) PMID:21311569; Tsc1<Q600X> (adult stage, somatic clone) PMID:11348592; Tsc1<Q600X> (adult stage, somatic clone) PMID:18957936
- hid: hid<GMR.PG> PMID:19132102; hid<GMR.PU> (adult stage) PMID:27693235; hid<GMR.PG> (adult stage) PMID:18174108; 2 more
- glob1: glob1<KG06649> (adult stage, female) PMID:27503269
- bonsai: bonsai<k08322> PMID:10225996
- kibra: kibra<Δ32> (larval stage, somatic clone) PMID:20159599
- Prosap: Prosap<8k> (adult stage) PMID:29074576; Prosap<8k> (dominant, larval stage) PMID:29074576; Prosap<D101> (dominant, larval stage) PMID:29074576
- l(3)SG66: l(3)SG66<1> (larval stage) PMID:2498166
- Atg101: Atg101<6h> (wandering third instar larval stage) PMID:30760524; Atg101<6h> (early third instar larval stage, calorie restriction conditional) PMID:30760524; Atg101<6h> (adult stage) PMID:30760524; 1 more
- tai: tai<61G1> (adult stage, somatic clone) PMID:26143992
- mbt: mbt<P1> (wandering third instar larval stage) PMID:30885947; mbt<P1> PMID:9811608; mbt<P1> (somatic clone, wandering third instar larval stage) PMID:30885947
- msps: msps<P> (third instar larval stage) PMID:10477755
- futsch: futsch<N94> (dominant) PMID:29259219
- mask: mask<UAS.cZa> (third instar larval stage) PMID:28806139
- Su(var)2-1: Su(var)2-1<ova-4> (adult stage, female) PMID:30648969; Su(var)2-1<ova-1> (adult stage, female) PMID:30648969
- Nep4: Nep4<mNG> (spermatogenesis) PMID:41274942
- PpV: PpV<X9> (maternal effect, pre-blastoderm stage, somatic clone) PMID:31484673
- Uba1: Uba1<D6> (adult stage) PMID:18045837
- Mcm2: Mcm2<rL074> (third instar larval stage) PMID:7622035
- Ire1: Ire1<f02170> (larval stage) PMID:24098723
- RfC4: RfC4<e20> (larval stage) PMID:2498166
- l(1)dd9: l(1)dd9<1> (larval stage) PMID:2498166
- S6k: S6k<l-1> (adult stage, somatic clone) PMID:18957936; S6k<l-1> (larval stage) PMID:11069885
- Hsp67Bc: Hsp67Bc<0> (adult stage) PMID:34719095
- Smox: Smox<MB388> (larval stage) PMID:23293296; Smox<F4> (late third instar larval stage) PMID:23293296; Smox<F4> (adult stage, somatic clone) PMID:28315837; 1 more
- RpS13 (Ribosomal protein S13): RpS13<1> (adult stage) PMID:21890737
- tefu: tefu<atm-8> (third instar larval stage, heat sensitive) PMID:15296750; tefu<unspecified> (adult stage) PMID:15296752
- Bx: Bx<J> (dominant) PMID:24566770; Bx<hdp58-1> PMID:18689881; Bx<2> PMID:24566770
- Dhpr: Dhpr<17-4> (adult stage) PMID:31555733
- RNaseZ: RNaseZ<ED24> (cell autonomous, somatic clone) PMID:23867108
- hiw: hiw<ΔN> (third instar larval stage) PMID:31484070; hiw<ND8> (third instar larval stage) PMID:31484070; hiw<ND9> (third instar larval stage) PMID:31484070
- Ankle2: Ankle2<CRIMIC> (third instar larval stage) PMID:31735666; Ankle2<A> (third instar larval stage) PMID:31735666
- Atg13: Atg13<Δ81> (adult stage, somatic clone) PMID:28077876; Atg13<Δ81> (somatic clone, third instar larval stage) PMID:28077876
- swm: swm<unspecified> (adult stage) PMID:9000053
- Dad1: Dad1<k12914> (somatic clone, third instar larval stage) PMID:27693235; Dad1<k12914> (adult stage, somatic clone) PMID:27693235
- Akh: Akh<A> (adult stage) PMID:26275422
- wg: wg<spd-fg> (recessive, third instar larval stage) PMID:19176582; wg<l-12> PMID:8062386; wg<l-17> (recessive, somatic clone) PMID:19809090; 2 more
- Lsd-1: Lsd1<38> (larval stage) PMID:30208321
- Top1: Top1<77> (larval stage) PMID:10885744
- stwl: stwl<262708> (adult stage) PMID:11940096; stwl<UY823> (larval stage) PMID:16456582
- hh: hh<ts2> (larval stage, heat sensitive) PMID:16236766; hh<ΔaptDB1> (adult stage) PMID:28963499; hh<bar3> PMID:28963499
- HBS1: HBS1<1> (adult stage, male, recessive) PMID:30824860
- smo: smo<2> (somatic clone) PMID:17483466
- chb: chb<6> (oogenesis, oogenesis) PMID:12538517
- RpL27A: RpL27A<1> (adult stage) PMID:21890737
- PolE2: PolE2<LL07627> (third instar larval stage) PMID:24224125
- mnb: mnb<1> (adult stage) PMID:23955303; mnb<1> (larval stage) PMID:7857639; mnb<2> (larval stage) PMID:7857639; 3 more
- TBC1D23: TBC1D23<KO> (larval stage) PMID:31242864
- Cdc42: Cdc42<2> (third instar larval stage) PMID:18701694
- did: did<1> (larval stage) PMID:2498166
- l(3)PL13: l(3)PL13<PL13> (third instar larval stage) PMID:16749923
- l(2)k07620: l(2)k07620<k07620> (larval stage) PMID:9491068; l(2)k07620<k07620> (adult stage, cell non-autonomous) PMID:9491068
- pcs: pcs<NP2623> (pupal stage) PMID:31296556; pcs<Δ1> (pupal stage) PMID:31296556; pcs<GS7166> (pupal stage) PMID:31296556
- Traf4: Traf4<ex1> (larval stage) PMID:14585960
- PheRS-m: PheRS-m<D127Y> (adult stage) PMID:36205831
- so (sine oculis): so<1> (larval stage) PMID:16125693; so<1> (adult stage) PMID:16125693
- smog: smog<null> (embryonic stage) PMID:35876688
- Atg16: Atg16<MI00187> (adult stage) PMID:28982685; Atg16<d67> (adult stage) PMID:28982685
- Rab2: Rab2<Δ1> (third instar larval stage) PMID:29940804
- Rexo5: Rexo5<c04255> (male, second instar larval stage) PMID:29045842
- Mmp1: Mmp1<Q273stop> (late third instar larval stage) PMID:20513443; Mmp1<2> (late third instar larval stage) PMID:20513443; Mmp1<2> (second instar larval stage) PMID:20513443
- Cdk4: Cdk4<3> PMID:16582602
- l(3)SG58: l(3)SG58<1> (larval stage) PMID:2498166
- Vha68-2: Vha68-2<R6> (larval stage, somatic clone) PMID:20460366
- mew (multiple edematous wings): mew<P13> (adult stage, somatic clone) PMID:23410794; mew<M6> (adult stage, somatic clone) PMID:23410794
- spas: spas<5.75> (dominant, larval stage) PMID:27605706
- Etfb: Etfb<KK101681> (larval stage) PMID:25126791
- vg: vg<CL1> (adult stage, recessive, somatic clone) PMID:31425502; vg<DJ1R22> (adult stage) PMID:31425502; vg<CL1> (adult stage, recessive) PMID:31425502; 1 more
- PCNA: PCNA<B1> (oogenesis, oogenesis) PMID:10747065; PCNA<2735> (oogenesis, oogenesis) PMID:10747065
- VhaSFD: VhaSFD<EY04644> (larval stage) PMID:20460366
- chico: chico<1> PMID:16086608; chico<unspecified> (larval stage) PMID:11069885; chico<1> (larval stage) PMID:19778508
- Rab3: Rab3<rup> (larval stage) PMID:40166812
- ed: ed<1X5> (adult stage, somatic clone) PMID:22280890
- FoxP: FoxP<del> PMID:30753188; FoxP<del> (third instar larval stage) PMID:30753188
- krz: krz<d1> (recessive, somatic clone) PMID:21437272; krz<d1> (recessive, third instar larval stage) PMID:21437272
- crc (cryptocephal): crc<MI02300-GFSTF.1> PMID:34919148
- Pink1: Pink1<B9> (adult stage) PMID:31555733
- sli: sli<k04807b> (adult stage) PMID:27780041
- rdt: rdt<1> (adult stage)
- Su(H): Su(H)<del47> (somatic clone) PMID:20147375; Su(H)<attP> (third instar larval stage) PMID:28475577
- srb: srb<1>
- Strip (Striatin interacting protein): Strip<jam> (male, recessive, third instar larval stage) PMID:31164352
- mbm: mbm<N337> (third instar larval stage) PMID:15375215
- ft (fat): ft<4> (cell autonomous, somatic clone) PMID:15110045; ft<Q805X> (adult stage, somatic clone) PMID:31678471; ft<8> (adult stage, somatic clone) PMID:31678471; 2 more
- sti: sti<1> (spermatogenesis) PMID:15371536
- shg: shg<R69> (larval stage, somatic clone) PMID:20184661; shg<ΔβS.α-Cat.GFP> (somatic clone, third instar larval stage) PMID:28219947; shg<ΔS.GFP> (somatic clone, third instar larval stage) PMID:28219947; 1 more
- Pkc53E: Pkc53E<EY14093> (adult stage, dominant) PMID:22132213
- ato: ato<SA-KI> (adult stage) PMID:26824657
- PRL-1: PRL-1<2> (adult stage, recessive) PMID:31048465; PRL-1<4> (adult stage) PMID:31048465; PRL-1<2> (pharate adult stage) PMID:31048465
- ari-1: ari-1<B> (recessive, third instar larval stage) PMID:29689197; ari-1<A> (recessive, third instar larval stage) PMID:29689197; ari-1<D> (recessive, third instar larval stage) PMID:29689197; 2 more
- CCT4: CCT4<LL03589> (adult stage, recessive, somatic clone) PMID:30792539; CCT4<KG09280> (adult stage, recessive, somatic clone) PMID:30792539
- ap: ap<blt> (heat sensitive) PMID:25840432
- mir-bft: mir-bft<Δ263a> (adult stage) PMID:28017617
- Atg8a: Atg8a<KG07569> (P-stage) PMID:25882046
- neb: neb<k06334> PMID:9152020
- l(3)SG52: l(3)SG52<1> (larval stage) PMID:2498166
- tkv: tkv<8> (larval stage, somatic clone) PMID:16412615
- jigr1: jigr1<2205> (adult stage) PMID:18085478
- lqfR: lqfR<SG62> (larval stage) PMID:2498166
- mav: mav<ko> (third instar larval stage) PMID:30157422
- Vps35: Vps35<E42> (larval stage) PMID:30176986
- kis: kis<k04513> (larval stage) PMID:9491068
- numb: numb<15> (larval stage, somatic clone)
- AP-2sigma: AP-2σ<ang-7> (adult stage, somatic clone) PMID:26920756
- prod: prod<k08810> (larval stage) PMID:9009204
- Sema5c (Semaphorin 5c): Sema5c<K175> (oogenesis, oogenesis) PMID:30827914
- Torsin: Torsin<KO78> (third instar larval stage) PMID:27453503
- tRNA:iMet-CAT-1-3: tRNA:iMet-CAT-1-3<A37G> PMID:26063805
- whd: whd<1> (larval stage) PMID:32530419
- DCAF12: DCAF12<Δ51> PMID:30670470; DCAF12<Δ1> (adult stage, somatic clone) PMID:26972874
- RpS17: RpS17<6> (adult stage) PMID:21890737
- pelo: pelo<1> (oogenesis, oogenesis) PMID:16280348; pelo<PB60> (spermatogenesis) PMID:30824860; pelo<PA13> (spermatogenesis) PMID:30824860; 1 more
- botv: botv<IX.42> (adult stage, somatic clone) PMID:27636555; botv<VIII.28> (adult stage, somatic clone) PMID:27636555; botv<2R37> (adult stage, somatic clone) PMID:27636555; 3 more
- S(rux)2C: S(rux)2C<2> (adult stage) PMID:9000053; S(rux)2C<1> (adult stage) PMID:9000053
- heca: heca<del> (larval stage, somatic clone, nutrition conditional) PMID:30650363; heca<del> (larval stage, somatic clone) PMID:30650363; heca<del> (adult stage, somatic clone, nutrition conditional) PMID:30650363; 2 more
- Pect: Pect<omb593> (adult stage, progressive, somatic clone, conditional) PMID:30737130; Pect<LL06325> (adult stage, progressive, somatic clone) PMID:30737130; Pect<38K> (adult stage, progressive, somatic clone) PMID:30737130; 1 more
- Mad1: Mad1<1> (third instar larval stage) PMID:28351851
- NaPi-III: NaPi-III<15-1> (dominant) PMID:29259219; NaPi-III<21-4> (dominant) PMID:29259219
- CtBP (C-terminal Binding Protein): CtBP<87De-10> (adult stage, somatic clone - Minute background) PMID:20730908; CtBP<87De-10> (somatic clone, third instar larval stage) PMID:20730908
- Sps1: Sps1<k11320> (third instar larval stage) PMID:10444382
- drm: drm<1> (embryonic stage) PMID:11784087
- dlt: dlt<A1> (adult stage, somatic clone) PMID:14667407; dlt<N1> (adult stage, somatic clone) PMID:14667407; dlt<dre1> (adult stage, somatic clone) PMID:14667407; 2 more
- mxc: mxc<1> (third instar larval stage) PMID:37281385; mxc<16a-1> (larval stage) PMID:12454071; mxc<1> (larval stage) PMID:12454071; 1 more
- Sms: Sms<e00382> (adult stage) PMID:29097652
- Pex7: Pex7<MI14471> (third instar larval stage) PMID:30389805
- Pngl: Pngl<ex14> (larval stage, recessive) PMID:28826503; Pngl<ex18> (larval stage) PMID:28826503; Pngl<ex20> (larval stage) PMID:28826503
- Atpalpha: Atpα<LNFS> (embryonic stage 16) PMID:30967427
- Chchd2 (Coiled-coil-helix-coiled-coil-helix domain containing 2): Chchd2<null> (adult stage) PMID:28589937
- Brca2: Brca2<KO> (adult stage, male, recessive) PMID:30207912; Brca2<KO> (adult stage, female, recessive) PMID:30207912
- enok: enok<Q253> (somatic clone, third instar larval stage) PMID:18516287; enok<K1293> (somatic clone, third instar larval stage) PMID:18516287
- aph-1 (anterior pharynx defective 1): aph-1<D35> (dominant) PMID:20110329
- pav: pav<A375> (embryonic stage, somatic clone) PMID:8060613; pav<M547> (embryonic stage, somatic clone) PMID:8060613; pav<L157> (embryonic stage, somatic clone) PMID:8060613; 3 more
- Sdr: Sdr<1> PMID:23307869; Sdr<Df> PMID:23307869
- Rel: Rel<E20> (adult stage, recessive, nutrition conditional) PMID:31080057
- nwk: nwk<2> (third instar larval stage) PMID:18701694; nwk<1> (third instar larval stage) PMID:18701694
- PDZ-GEF: PDZ-GEF<3> (adult stage) PMID:16399083
- hpo: hpo<KC202> (adult stage) PMID:14502294; hpo<GMR.PW> (adult stage) PMID:22075148
- Tb: Tb<1> (dominant, larval stage) PMID:20513443; Tb<1.tLa> (pupal stage) PMID:21785267
